Organism: Homo sapiens
Source: CellMarker 2.0
Tissue: Retina
Condition: normal

Marker genes (10):
- ASCL1 (achaete-scute family bHLH transcription factor 1): experiment (PMID 31543471)
- DCX (doublecortin): experiment (PMID 31543471)
- EFNB2 (ephrin B2): experiment (PMID 31543471)
- FZD3 (frizzled class receptor 3): experiment (PMID 31543471)
- GPM6A (glycoprotein M6A): experiment (PMID 31543471)
- GPM6B (glycoprotein M6B): experiment (PMID 31543471)
- ISLR2 (immunoglobulin superfamily containing leucine rich repeat 2): experiment (PMID 31543471)
- NEUROG2 (neurogenin 2): reported as NGN2; experiment (PMID 31543471)
- RTN4 (reticulon 4): experiment (PMID 31543471)
- RUFY3 (RUN and FYVE domain containing 3): experiment (PMID 31543471)

Cell type: Neurogenic retinal progenitor cell, Retina
Papers: Single-Cell RNA Sequencing of hESC-Derived 3D Retinal Organoids Reveals Novel Genes Regulating RPC Commitment in Early Human Retinogenesis. Stem cell reports 2019 (PMID 31543471)
